GOBP_NEGATIVE_REGULATION_OF_CARDIAC_MUSCLE_CONTRACTION
Mus musculus, MSigDB 2026.2.Mm, GO biological process

negative regulation of cardiac muscle contraction

Exact source: GO:0055118

Members (6):
- Adcy10 (adenylate cyclase 10)
- Adrb3 (adrenergic receptor, beta 3)
- Bin1 (bridging integrator 1)
- Pde5a (phosphodiesterase 5A, cGMP-specific)
- Sri (sorcin)
- Zc3h12a (zinc finger CCCH type containing 12A)
